Organism: Homo sapiens
Source: Orphanet rare diseases and associated genes

Associated genes (1):
- SASH3 (SAM and SH3 domain containing 3): disease-causing germline mutation(s) (loss of function), PMID:33876203 PMID:35464398

Disease: X-linked combined immunodeficiency due to SASH3 deficiency
A rare non-severe combined immunodeficiency characterized by recurrent sinopulmonary/pulmonary, skin/soft tissue infections, warts and sepsis. Additional clinical features may include meningitis, dental abscesses, septic arthritis, progressive multifocal leukoencephalopathy, episodic bradycardia, bronchiectasis, granulomatous nodules, hypothyroidism, hypophosphatemia, enteropathy, nodular regenerative hyperplasia/hepatomegaly, liver granulomas, granulomatous skin lesions and aphthous ulcers. Infections could be bacterial, viral or fungal. Affected individuals present with refractory autoimmune cytopenias, hemolytic anemia, thrombocytopenia, lymphopenia, and decreased natural killer cells.
Identifier: ORPHA:653751
Parent terms: is a Non-severe combined immunodeficiency
